Relations of Homo sapiens ARHGAP22 in MSigDB transcription factor motif sets, through Pathway Commons

ARHGAP22 has its expression controlled by TAL1; TCF3; TCF4; VDR; ZBTB18.